Organism: Mus musculus (genes given as human orthologs)
Source: Harmonizome dataset Allen Brain Atlas Adult Mouse Brain Tissue Gene Expression Profiles
Set type: tissue
Association: gene-tissue associations by differential expression of gene across tissues
Measurement: gene expression by in situ hybridization

High expression (252):
NRL, CFDP1, SFMBT1, BET1, PUS7, TLR7, ING1, PHOX2B, OAT, MGRN1, SCGB3A1, MGAM, PSMF1, FARSB, LIN54, ZNF704, KLF1, AP1G1, DLL4, SIGLEC9, PNMA8B, A4GALT, CHRNB1, TAGLN2, GPR75,
ZIC3, WFIKKN1, SLC25A40, WIF1, MIER3, ASAH1, BBS2, CREB3L2, PAX4, MFAP5, STAB2, PHF6, KLB, UHMK1, PCSK7, LEPROT, APOA5, RBMS3, EIF3H, ATG14, SOX9, BHMT2, TMEM208, KAT5, TM9SF2,
SDR16C5, GPBP1L1, BICD1, SUMO3, TNS1, SMARCAL1, LRRC8E, FOXO4, TCIRG1, CECR2, ZFHX4, LYSMD1, ATP13A2, NAE1, PAX8, FBXO7, ADSS2, SLC7A7, HYPK, CAPN7, NSDHL, S1PR3, TAAR9, CLEC1A, GPATCH11,
VSIG1, ITPKB, ZMYM4, PAFAH1B3, GABRR2, SYCP3, MISO1, ARHGAP29, FGFR4, FASN, MGAT4A, PLIN2, ASB2, FECH, GIMAP1-GIMAP5, ASB14, SUCNR1, SARAF, HOXA2, IGSF23, CLN8, VRTN, HOXB2, DCUN1D4, ABHD12,
FUNDC1, GPER1, KCNA5, SAT2, WDR70, KCNK18, ADAMTSL4, SMIM23, KCNJ13, DDX11, MSGN1, LRRC52, UBE2R2, MPP1, HYAL2, NOP10, FDPS, ANKRD61, GLIPR2, UBFD1, KCND1, TMEM43, HMX1, CBY2, UQCC6,
KLHDC2, TPD52L2, C1orf53, SCG5, GPI, CD109, PSEN1, IZUMO1R, NFATC2IP, LASP1, XPNPEP2, PARN, ABCC8, ST8SIA4, SC5D, NICN1, MAP2K7, MYPOP, IPO8, OLIG3, RPS27A, GMPR, PLAAT5, SLC35B1, SEMA6D,
JAG2, JAK3, HOXB5, STX2, CEP164, METTL15, MSMO1, BIVM, CAMTA1, MTMR2, ADAM9, STX16, DHX37, BTRC, NPFF, ZFTA, SCAPER, MKNK2, TSC1, TMEM252, TAFA5, LOC100505478, EIF3K, HSP90B1, RUSF1,
CCDC43, C8orf74, LRRIQ4, RAB2A, TBX6, DNAJB7, RIIAD1, POMGNT2, DISP2, HDHD3, PRR32, TENT5D, PIGQ, UBR1, LRP1B, PIGX, LCMT2, LMX1A, MAN1B1, TXN, PDE3B, TAFAZZIN, ITPRIP, GHR, RBPJL,
SLC9D1, C12orf56, IGDCC4, INTS11, TMCO5A, KMT2A, IFT22, DCDC1, DDRGK1, CCDC117, RPL13A, HELT, PPP2R3C, PLEKHN1, RMDN3, PHOX2A, KLHDC10, NDUFA8, LHFPL2, MRPL19, KIRREL2, RPS26, PIKFYVE, PHKG2, ARHGEF10L,
ACSL3, ETV3, DEFB116, CHMP3, PARG, WDR35, SFTPC, TYW3, NDUFA10, IRAK4, CCDC47, SLC39A6, RPL12, CHID1, SMARCA5, CFAP36, CAPRIN2, AGTPBP1, LY6G6C, CHRM5, LRRC34, LOC728392, C16orf86, NCCRP1, SRP68,
TTC34, STX12

Low expression (234):
UHRF1, MCOLN2, FBXW4, POLR1G, GIN1, GATA5, RNF2, XPO1, TMEM168, YIPF5, SLC35F4, BSPRY, REEP3, AMBN, TWSG1, ANXA13, SDS, CCNB1, ANPEP, EMC3, CBX2, OR4K2, IDO2, BHLHA15, PADI6,
EBP, PHTF2, TBCK, HYAL1, TXNDC11, EFCAB5, RPAP2, VMAC, DEGS2, HEATR6, ABHD17C, CHD1, COG2, LYRM2, MBL2, SH3BP2, TEX13A, CYP3A5, PSMB8, SHMT1, NOX4, SNRNP70, SDHC, DNAJB11, NRAP,
NOP16, TDRD3, SMPD4, CMSS1, MICAL2, TGM4, CCNG1, CLDN18, FGB, BORCS7, SH3YL1, MPG, MTMR10, ABHD16A, AUP1, POLE2, TLCD4, ARAF, SSR3, MYF6, CRY2, FERMT1, E2F1, TRAFD1, COL18A1,
IFI44L, CDC42EP1, UCP2, COX7A2, NUP210L, ZNF275, CXCL17, RHEBL1, XRCC2, SSX2IP, RNASE13, A3GALT2, C11orf24, ZSCAN20, ACCS, HRAS, RMND1, EIF3M, MIOX, PHLDA1, CORT, OR4B1, MTX1, LOX, BPIFB4,
OBP2B, RNF180, KDM3A, TTC36, METTL8, GCA, SYTL4, SRPX2, RAD51AP1, FAM180A, BCL2L10, GRHL1, PHF14, SLC5A11, TMBIM6, ITGAV, METTL22, RTN4RL1, FGG, IL17B, MIMS2, GTF2H1, CALHM2, DPEP1, ZSWIM1,
ANG, TSPYL1, GAST, NCKAP5, PECR, SNX24, SMC5, KMT5B, XRCC4, SPTB, ECT2, NUDT2, MTMR4, CUL2, EXOSC7, ATG10, AKAP10, IL18, WFIKKN2, FANCE, CD40, LYPLAL1, MTG2, F13B, APIP,
COMT, HSD3B2, SPP2, MFAP2, CAAP1, STIM1, RNASEK, HSF5, HOXC12, SLC15A2, TMT1B, GTF2F2, KANSL1, KCNK10, CXCL12, C1RL, KANSL1L, TLR6, SERPINB4, PLSCR3, PLEKHF1, CTSA, PAN3, ACP2, RPS15,
CNOT10, C1orf54, MAGEH1, GCAT, MFGE8, FUBP1, MISP, IL24, AP5M1, SMTNL1, IGF2BP1, MTMR12, ALAS1, ALG3, CARM1, PRR12, CES4A, SLC25A35, TAGAP, PES1, KIF18A, FBXO8, MRPS16, FIZ1, UBE2H,
MTARC2, ACAD10, RAB5C, NECAP2, ALDH3A2, PIP5K1A, TP53RK, RNF121, ARHGAP45, NMI, GATD1, USP21, POFUT3, MTIF2, RSPH14, RPE, HEATR1, BLK, GBP7, FBH1, SLC3A1, ZNF644, MYLIP, GPR3, CCDC77,
RNPC3, TMEM179B, CIMIP6, ERN1, FBXO4, NABP2, SAR1A, CHDH, EIF4EBP2

Gene set: Nucleus of the solitary tract, medial part
